# 3'-5'-RNA exonuclease activity

Organism: Caenorhabditis elegans
Source: Gene Ontology annotations
Aspect: molecular function
Evidence codes: IBA biological aspect of ancestor; IDA direct assay; IEA electronic annotation

Catalysis of the sequential cleavage of mononucleotides from a free 3' terminus of an RNA molecule.

Genes annotated directly (4):
- C08B6.8 (Exonuclease domain-containing protein;putative oligoribonuclease): enables, IEA
- dis-3 (putative exosome complex exonuclease RRP44): enables, IBA; IEA
- eri-1 (3'-5' exonuclease eri-1): enables, IDA PMID:14961122; IDA PMID:18438419; IEA; IBA
- parn-1 (3'-5' exoribonuclease parn-1): enables, IDA PMID:26919432; IBA

Genes annotated directly: enables, IEA; IBA (5):
- crn-3 (Exosome complex component 10 homolog)
- crn-4 (3'-5' exonuclease crn-4)
- disl-2 (DIS3-like exonuclease 2)
- M02B7.2 (Exonuclease domain-containing protein)
- R02D3.8 (Exonuclease domain-containing protein)

Genes annotated directly: enables, IBA (5):
parn-2, ZK1098.3, mut-7, pnpt-1, Y57A10A.13

Further genes annotated to more specific terms (4):
ccf-1, panl-2, pde-12, ccr-4

Identifier: GO:0000175
Synonyms: 3'-5' exoribonuclease activity; 3'-5'-exoribonuclease activity
Parent terms: is a 3'-5' exonuclease activity; is a RNA exonuclease activity, producing 5'-phosphomonoesters
Child terms with annotated genes: poly(A)-specific ribonuclease activity (4); 3'-5'-exoribonuclease activity involved in mature miRNA 3'-end processing (1)
